ethinyl estradiol-desogestrel combination
Homo sapiens, Harmonizome dataset CTD Gene-Chemical Interactions

Link: http://ctdbase.org/detail.go?type=chem&acc=C442659
Set type: chemical
Association: gene-chemical associations by manual literature curation
Measurement: association by literature curation

Genes (30):
- A2M (alpha-2-macroglobulin)
- C4BPB (complement component 4 binding protein beta)
- CAT (catalase)
- CD19 (CD19 molecule)
- CD4 (CD4 molecule)
- CP (ceruloplasmin)
- CPB2 (carboxypeptidase B2)
- CRP (C-reactive protein)
- F2 (coagulation factor II, thrombin)
- F5 (coagulation factor V)
- F7 (coagulation factor VII)
- F8 (coagulation factor VIII)
- FCER2 (Fc epsilon receptor II)
- FGA (fibrinogen alpha chain)
- FGB (fibrinogen beta chain)
- FGG (fibrinogen gamma chain)
- LHB (luteinizing hormone subunit beta)
- PLAT (plasminogen activator, tissue type)
- PLG (plasminogen)
- PON1 (paraoxonase 1)
- PROC (protein C, inactivator of coagulation factors Va and VIIIa)
- PROS1 (protein S)
- SERPINA1 (serpin family A member 1)
- SERPINA5 (serpin family A member 5)
- SERPINC1 (serpin family C member 1)
- SERPIND1 (serpin family D member 1)
- SERPINE1 (serpin family E member 1)
- SHBG (sex hormone binding globulin)
- VCAM1 (vascular cell adhesion molecule 1)
- VWF (von Willebrand factor)
